GO term: nutrient storage
Species: Candidozyma auris
Database: Gene Ontology annotations
Description: The accumulation and maintenance in cells or tissues of a nutrient, a substance that is used by an organism to survive, to grow, and to reproduce; such as proteins, vitamins, and minerals. Nutrient reserves can be accumulated for mobilization and utilization when needed.
Identifier: GO:0170062
Parent terms: is a cellular process
Child terms with annotated genes: lipid storage (6)
Aspect: biological process
Evidence codes: IMP mutant phenotype

Genes annotated directly (8):
- IRA2 (Ras GTPase activating protein IRA2): acts upstream of or within, IMP PMID:37671881
- TPK2 (cAMP-dependent protein kinase catalytic subunit): acts upstream of or within, IMP PMID:37671881
- PDE2 (3',5'-cyclic-nucleotide phosphodiesterase PDE2): acts upstream of or within, IMP PMID:37671881
- PDE1 (3',5'-cyclic-nucleotide phosphodiesterase PDE1): acts upstream of or within, IMP PMID:37671881
- CYR1 (adenylate cyclase): acts upstream of or within, IMP PMID:37671881
- RAS1 (Ras family GTPase RAS1): acts upstream of or within, IMP PMID:37671881
- TPK1 (cAMP-dependent protein kinase catalytic subunit TPK1): acts upstream of or within, IMP PMID:37671881
- BCY1 (cAMP-dependent protein kinase regulatory subunit BCY1): acts upstream of or within, IMP PMID:37671881

Further genes annotated to more specific terms (6):
B9J08_003050, B9J08_002807, B9J08_004938, B9J08_001579, B9J08_002975, B9J08_005204
